GO Biological Process 2026
Organism: Homo sapiens
Source: Enrichr
Each entry lists genes annotated to a Gene Ontology biological process.

DICER1, HENMT1, PRKRA, TARBP2, TERT, TSN, TSNAX (SiRNA Processing (GO:0030422))
CD3E, MAPK8IP2, NCK1, NCK2, PXN, SRC (Signal Complex Assembly (GO:0007172))
ISL1, MESP1, SHOX2, TBX18, TBX3 (Sinoatrial Node Cell Differentiation (GO:0060921))
BMP4, CACNA1G, GJB6, HCN4, MESP1, SHOX2, TBX18, TBX5 (Sinoatrial Node Development (GO:0003163))
BMP6, CD180, LY86, LY96, PRKCA, PTPN11, SASH1, SCIMP (Positive Regulation of Lipopolysaccharide-Mediated Signaling Pathway (GO:0031666))
ACTA1, ACTC1, LMOD3, PROX1, TCAP, TTN (Skeletal Muscle Thin Filament Assembly (GO:0030240))
ACTA1, ACTC1, CFLAR, LMOD3, MYH11, PROX1, TCAP, TTN (Skeletal Myofibril Assembly (GO:0014866))
ACAT1, ADH4, ADH5, ADHFE1, ENTPD4, ENTPD7 (Small Molecule Catabolic Process (GO:0044282))
AP2A1, AP2A2, AP2B1, AP2M1, AP2S1 (Neurotransmitter Receptor Internalization (GO:0099590))
EXOSC10, MTREX, RBM7, ZCCHC7, ZCCHC8 (SnRNA Catabolic Process (GO:0016076))
DKC1, MEPCE, METTL16, METTL4, NHP2, NOP10 (SnRNA Modification (GO:0040031))
CNOT6, CSDE1, HBS1L, PELO, TESK1 (Nuclear-transcribed mRNA Catabolic Process, No-Go Decay (GO:0070966))
FBL, NOP58, PIH1D1, PRPF31, ZNHIT6 (SnoRNA Localization (GO:0048254))
SLC17A1, SLC17A4, SLC17A6, SLC17A7, SLC17A8, SLC34A1, SLC34A2, SLC34A3 (Sodium-dependent Phosphate Transport (GO:0044341))
E2F7, E2F8, HAND1, PLK4, SOX15 (Trophoblast Giant Cell Differentiation (GO:0060707))
MAD2L2, MSH2, SHLD1, SHLD2, SHLD3 (Somatic Diversification of Immunoglobulins Involved in Immune Response (GO:0002208))
ADM, ADM2, ADM5, CALCRL, RAMP2, RAMP3 (Adrenomedullin Receptor Signaling Pathway (GO:1990410))
ARMC12, CFAP58, CFAP61, CFAP65, GK2, KLC3, TBC1D21, VDAC3 (Sperm Mitochondrial Sheath Assembly (GO:0120317))
SLC18B1, SLC22A1, SLC22A16, SLC22A2, SLC22A3 (Spermidine Transport (GO:0015848))
AMD1, PAOX, SAT2, SMOX, SMS (Spermine Metabolic Process (GO:0008215))
SMPD1, SMPD2, SMPD3, SMPD4, SMPDL3A (Sphingomyelin Catabolic Process (GO:0006685))
ASCL1, CHRD, DLL4, FOXN4, GLI2, IFT122 (Spinal Cord Dorsal/Ventral Patterning (GO:0021513))
DCAF13, DDB1, NDC80, PTEN, SKA1, SKA2, SKA3, TUBB8 (Spindle Assembly Involved in Female Meiosis (GO:0007056))
ADAM17, CITED2, FADD, NKX2-5, PCID2, PITX2, RIPK3, TCF21 (Spleen Development (GO:0048536))
AKR1D1, CYP27A1, CYP46A1, CYP7A1, SCARF1, SNX17 (Sterol Catabolic Process (GO:0016127))
DYRK3, FAF2, KIF5B, KLC1, TRIM21, VCP, ZFAND1 (Stress Granule Disassembly (GO:0035617))
ACTN3, ASB2, CFLAR, GSN, MYOG (Striated Muscle Atrophy (GO:0014891))
APOA1, APOA2, LOX, LOXL2, LOXL3, SUMF1 (Protein Oxidation (GO:0018158))
CSRP3, HTR2B, MYOC, RYR2, TCAP, TTN (Striated Muscle Hypertrophy (GO:0014897))
CD2AP, NRP1, NTN1, OPHN1, P2RY12, SDCBP, SHTN1 (Substrate-dependent Cell Migration, Cell Extension (GO:0006930))
NUDT19, NUDT7, NUDT8, SUCLA2, SUCLG1, SUCLG2 (Succinyl-CoA Catabolic Process (GO:1901289))
CYP1A2, CYP2A13, CYP2W1, CYP3A4, CYP3A5 (Mycotoxin Metabolic Process (GO:0043385))
CLSTN3, NRP1, NRP2, S100B, SEMA3A, SEMA3F (Sympathetic Neuron Projection Extension (GO:0097490))
ADORA2A, CRH, CRHBP, DRD5, SLC6A2, SLC6A3, SNCA, TH (Synaptic Transmission, Dopaminergic (GO:0001963))
CDH2, NLGN1, NRXN1, SYN1, SYN2, SYN3, SYNDIG1 (Synaptic Vesicle Clustering (GO:0097091))
AP3B2, AP3D1, AP3M2, AP3S1, AP3S2 (Synaptic Vesicle Coating (GO:0016183))
ICAM1, ITGAL, PLXNA1, SEMA6D, TREM2, TYROBP (T Cell Act via T Cell Rec Contact With Antigen Bound to MHC Mol on Antigen Presenting Cell (GO:0002291))
CFTR, CLN3, OCA2, SLC26A3, SLC26A6, SLC45A2, SLC7A11, TMEM175 (Intracellular pH Elevation (GO:0051454))
DPH1, DPH2, DPH3, DPH5, DPH6, DPH7 (Protein Histidyl Modification to Diphthamide (GO:0017183))
CCL2, CD99, F11R, ITGAL, XG (T Cell Extravasation (GO:0072683))
